# positive regulation of engulfment of apoptotic cell

Organism: Caenorhabditis elegans
Source: Gene Ontology annotations
Aspect: biological process
Evidence codes: IDA direct assay; IGI genetic interaction; IMP mutant phenotype

Any process that activates or increases the frequency, rate or extent of engulfment of apoptotic cell.

Genes annotated directly (14):
- abi-1 (SH3 domain-containing protein): involved in, IGI with ced-1 PMID:19402756; IGI with ced-10 PMID:19402756
- ced-1 (Cell death abnormality protein 1): involved in, IGI with mom-5 PMID:20126385; IGI with ced-5 PMID:20126385; IGI with ced-12 PMID:20126385; IMP PMID:20126385
- ced-10 (Ras-related protein ced-10): involved in, IGI with mom-5 PMID:20126385; IMP PMID:20126385
- ced-12 (Cell death abnormality protein 12): involved in, IGI with ced-5 PMID:20126385; IGI with ced-1 PMID:20126385
- ced-2 (Cell death abnormality protein 2;SH3 domain-containing protein): involved in, IMP PMID:20126385
- ced-6 (Cell death protein 6): involved in, IGI with mom-5 PMID:20126385; IMP PMID:20126385
- ced-7 (ABC transporter ced-7;ABC transporter domain-containing protein): involved in, IGI with mom-5 PMID:20126385; IMP PMID:20126385; IMP (occurs in engulfing cell; occurs in apoptotic cell) PMID:9635425
- gsk-3 (Glycogen synthase kinase-3): involved in, IMP PMID:20126385
- jph-1 (Junctophilin-1): involved in, IMP PMID:19461656
- mom-5 (Protein mom-5): involved in, IDA PMID:20126385; IGI with ced-5 PMID:20126385; IGI with ced-6 PMID:20126385; IGI with ced-7 PMID:20126385; 3 more
- nrf-5 (Nose resistant to fluoxetine protein 5): involved in, IMP PMID:22727700
- pat-2 (Integrin alpha pat-2): involved in, IMP (occurs in body muscle cell; occurs in engulfing cell) PMID:22615577
- stim-1 (Stromal interaction molecule 1): involved in, IMP PMID:19461656
- vps-34 (Phosphatidylinositol 3-kinase catalytic subunit type 3): involved in, IGI with piki-1 PMID:19816564; IMP PMID:21183797

Identifier: GO:1901076
Synonyms: positive regulation of engulfment of apoptotic cell corpse; positive regulation of engulfment of cell corpse; up regulation of engulfment of apoptotic cell; up regulation of engulfment of apoptotic cell corpse; up regulation of engulfment of cell corpse; up-regulation of engulfment of apoptotic cell
Parent terms: is a positive regulation of phagocytosis, engulfment; is a regulation of engulfment of apoptotic cell; is a positive regulation of apoptotic cell clearance
Regulates: positively regulates engulfment of apoptotic cell
